Organism: Homo sapiens
Source: Harmonizome dataset HMDB Metabolites of Enzymes
Set type: metabolite
Association: protein-metabolite associations by manual literature curation
Measurement: association by literature curation

Genes (34):
APOB, DGAT1, APOA4, APOE, PNLIPRP1, CPT1A, MOGAT1, PNPLA4, CPT2, PNLIPRP2, CEL, PNPLA3, APOA5, CPT1B, LPL, PNLIP, MGLL, LIPE, LIPA, APOA1, MTTP, DGAT2, MOGAT3, CD36, CETP,
APOC3, LIPG, LIPF, SLC27A1, PLB1, MOGAT2, CES1, LIPC, P4HB

Gene set: TG(18:3(6Z,9Z,12Z)/20:2n6/20:5(5Z,8Z,11Z,14Z,17Z))
Link: http://www.hmdb.ca/metabolites/HMDB53093
